# osteogenesis imperfecta

Organism: Homo sapiens
Source: Rat Genome Database disease ontology annotations
Evidence codes: EXP inferred from experiment; IAGP association of genotype and phenotype; IMP mutant phenotype; ISO sequence orthology; ISS sequence or structural similarity

An osteochondrodysplasia that has material basis in a deficiency in type-I collagen which results in brittle bones and defective connective tissue.

Genes annotated directly (28):
- ACVR2B (activin A receptor type 2B): treatment, ISO PMID:31419601
- ALPL (alkaline phosphatase, biomineralization associated): IAGP from ClinVar PMID:10332035; IAGP from ClinVar PMID:10679946; IAGP from ClinVar PMID:11438998; 4 more
- BMP1 (bone morphogenetic protein 1): IAGP from ClinVar; IAGP from ClinVar PMID:22482805; IAGP from ClinVar PMID:24033266; 1 more
- COL1A1 (collagen type I alpha 1 chain): EXP from CTD PMID:8757037; IAGP from ClinVar; IAGP from ClinVar PMID:10739762; 46 more | severity, IAGP PMID:23079818 | treatment, ISO PMID:31419601
- COL1A2 (collagen type I alpha 2 chain): IAGP from ClinVar; IAGP from ClinVar PMID:10027910; IAGP from ClinVar PMID:10976985; 37 more
- CRTAP (cartilage associated protein): EXP from CTD PMID:18566967; IAGP from ClinVar; IAGP from ClinVar PMID:16199547; 1 more
- EIF2B2 (eukaryotic translation initiation factor 2B subunit beta): IAGP from ClinVar PMID:11704758
- FKBP10 (FKBP prolyl isomerase 10): IAGP from ClinVar; IAGP from ClinVar PMID:16199547; IAGP from ClinVar PMID:17576681; 3 more
- IFITM5 (interferon induced transmembrane protein 5): IAGP from ClinVar PMID:22863190; IAGP from ClinVar PMID:25741868
- KIF5B (kinesin family member 5B): IAGP from ClinVar
- LOC126862586: IAGP from ClinVar; IAGP from ClinVar PMID:25741868
- LRP5 (LDL receptor related protein 5): IAGP from ClinVar PMID:11719191; IAGP from ClinVar PMID:11793484; IAGP from ClinVar PMID:15024691; 5 more | treatment, ISO PMID:24677211
- MBTPS2 (membrane bound transcription factor peptidase, site 2): IAGP from ClinVar PMID:25741868
- P3H1 (prolyl 3-hydroxylase 1): EXP from CTD PMID:18566967; IAGP from ClinVar; IAGP from ClinVar PMID:17277775; 6 more
- PLOD2 (procollagen-lysine,2-oxoglutarate 5-dioxygenase 2): IAGP from ClinVar PMID:25086671; IAGP from ClinVar PMID:25741868; IAGP from ClinVar PMID:28492532
- PLS3 (plastin 3): IAGP from ClinVar PMID:25741868
- PPIB (peptidylprolyl isomerase B): IAGP from ClinVar; IAGP from ClinVar PMID:25741868
- SERPINF1 (serpin family F member 1): IAGP from ClinVar; IAGP from ClinVar PMID:21353196; IAGP from ClinVar PMID:25741868; 1 more
- SERPINH1 (serpin family H member 1): IAGP from ClinVar PMID:25741868
- SFTPC (surfactant protein C): IAGP from ClinVar PMID:25741868
- SMAD4 (SMAD family member 4): ISS from MouseDO
- SMPD3 (sphingomyelin phosphodiesterase 3): ISS from MouseDO
- SNX22 (sorting nexin 22): IAGP from ClinVar
- SP7 (Sp7 transcription factor): IAGP from ClinVar PMID:25741868
- SPARC (secreted protein acidic and cysteine rich): EXP from CTD PMID:1793673; IAGP from ClinVar PMID:25741868
- TMEM38B (transmembrane protein 38B): IAGP from ClinVar; IAGP from ClinVar PMID:24835313; IAGP from ClinVar PMID:25741868
- WNT1 (Wnt family member 1): IAGP from ClinVar PMID:17576681; IAGP from ClinVar PMID:23434763; IAGP from ClinVar PMID:25741868
- XYLT2 (xylosyltransferase 2): IAGP from ClinVar PMID:19014925; IAGP from ClinVar PMID:25741868

Further genes annotated to more specific terms (15):
ANO5, CCDC134, COL11A1, COL5A2, CREB3L1, GBE1, KDELR2, MESD, P4HB, PHLDB1, PTEN, RYR1, SEC24D, SUCO, TENT5A

Identifier: DOID:12347
Synonyms: brittle bone disease; Fragilitas Ossium; Lobstein's Disease; Lobstein's syndrome; Lobstein Disease; Lobsteins Disease
Parent terms: is a osteochondrodysplasia; is a collagen disease
Child terms with annotated genes: Bruck syndrome (2); Cole-Carpenter syndrome (2); osteoporosis-pseudoglioma syndrome (1); osteogenesis imperfecta type 1 (5); osteogenesis imperfecta type 8 (1); osteogenesis imperfecta type 7 (1); osteogenesis imperfecta type 17 (1); osteogenesis imperfecta type 3 (10); osteogenesis imperfecta type 4 (2); osteogenesis imperfecta type 2 (3); osteogenesis imperfecta type 13 (1); osteogenesis imperfecta type 14 (1); osteogenesis imperfecta type 5 (2); osteogenesis imperfecta type 16 (1); osteogenesis imperfecta type 10 (1); osteogenesis imperfecta type 15 (2); osteogenesis imperfecta type 12 (1); osteogenesis imperfecta type 9 (1); osteogenesis imperfecta type 6 (1); osteogenesis imperfecta type 11 (1); gnathodiaphyseal dysplasia (1); osteogenesis imperfecta type 19 (1); osteogenesis imperfecta type 18 (1); osteogenesis imperfecta type 20 (1); osteogenesis imperfecta type 21 (1); osteogenesis imperfecta type 22 (1); osteogenesis imperfecta type 23 (1); Combined Osteogenesis Imperfecta and Ehlers-Danlos Syndrome (2)
